Organism: Schizosaccharomyces pombe
Source: PomBase single-locus phenotype annotations

Genes whose perturbation gives this phenotype (2):
- liz1 (plasma membrane pantothenate transmembrane transporter Liz1): liz1- (unknown, Not assayed or wild type, microscopy) PMID:9950674
- rad4 (BRCT domain protein Rad4): rad4-116 (amino_acid_mutation, Not assayed or wild type, microscopy) PMID:9268024

Further genes annotated to more specific terms (4):
chk1, mre11, rev1, rev3

Phenotype: normal mitotic G2 DNA damage checkpoint
A cell cycle checkpoint phenotype in which the mitotic G2 DNA damage checkpoint is normal (i.e. indistinguishable from wild type). The mitotic G2 DNA damage checkpoint negatively regulates progression through the G2/M transition of the mitotic cell cycle in response to DNA damage.
Identifier: FYPO:0006578
Synonyms: normal G2 DNA damage checkpoint during mitotic cell cycle; normal mitotic G2 DNA damage checkpoint activation; normal mitotic G2 DNA damage checkpoint during vegetative growth
Parent terms: is a normal regulation of mitotic cell cycle
Child terms with annotated genes: normal mitotic G2 DNA damage checkpoint during cellular response to UV (4)
